# normal cellular ergosterol level

Organism: Schizosaccharomyces pombe
Source: PomBase single-locus phenotype annotations

A cell phenotype observed in the vegetative growth phase of the life cycle in which the amount of ergosterol measured in a cell is normal (i.e. indistinguishable from wild type).

Genes whose perturbation gives this phenotype (7):
- apl5 (AP-3 adaptor complex subunit Apl5): apl5delta (deletion, cell growth assay) PMID:22252817
- cat1 (plasma membrane arginine/lysine amino acid transmembrane transporter Cat1): cat1delta (deletion, cell growth assay) PMID:22252817
- ddb1 (protein Ddb1): ddb1delta (deletion, cell growth assay) PMID:22252817
- ptl1 (triacylglycerol lipase Ptl1): ptl1delta (deletion, Substance quantification) PMID:22592553
- ptl2 (triacylglycerol lipase): ptl2delta (deletion, Substance quantification) PMID:22592553
- ptl3 (triacylglycerol lipase): ptl3delta (deletion, Substance quantification) PMID:22592553
- rho2 (Rho family GTPase Rho2): rho2delta (deletion, cell growth assay) PMID:22252817

Identifier: FYPO:0002229
Synonyms: normal cellular ergosterol level during vegetative growth
Parent terms: is a normal level of substance in cell during vegetative growth
